# REACTOME_ATP_DEPENDENT_CHROMATIN_REMODELERS

Organism: Homo sapiens
Source: MSigDB 2026.2.Hs, Reactome pathways

ATP-dependent chromatin remodelers

Members (191):
H4C9, H2AC4, HDAC1, H4C8, H2BC26, BRD7, H3C4, H2BC13, H4C3, CHD2, H2BC7, MBD2, PCK1, MYOD1, DDX42, BICRAL, SNRPF, H3C13, H2BC12L, DPF1, DPF3, H2AZ2, H4C11, H2BC6, MBD3,
CDK2AP2, H2BC1, CHD6, CTR9, DKK2, ARID1A, ACTB, ZNF827, SUMO1, H3C11, SNRPD2, NFE2L2, H2AB1, CTNNB1, H2BC10, H4C5, DHX15, H3C12, SUPT16H, H2AC8, H4C12, GATAD2B, IKZF3, NKD2, CHD9,
CHD3, CHD1, SMARCA4, CHD4, ARID1B, H2AC14, H2AC18, H3C7, SMARCD2, CBX1, SKIC8, TCF12, H4C13, BCL11A, DDX46, CBX3, DPF2, H2BC21, PHF6, ZNF592, SF3B5, ACTL6A, H2AJ, H2AC6, CTCF,
H4C6, ARID2, MBD3L2, SMARCA2, IGF2, TCF3, RTF1, SF3B1, H2BC15, BICRA, BCL7C, IKZF2, H2BC3, SNRPA1, H2BC9, H2AX, MTA1, RBBP7, H4C1, BCL11B, RBM17, SF3B4, SF3B6, SF3A2, H2BC5,
MTA3, MAFK, SNRPD1, SNRPB, TCF4, AXIN2, SNRPB2, RBBP4, SNRPN, ACTL6B, H2AC19, CREBBP, H3C8, PAF1, H2AC20, MTA2, H3C15, CHD8, SF3A3, LEO1, SMARCD3, ZMYND8, GATAD2A, PHF10, FBP1,
H3C10, BRD9, H4C15, H2BC11, H3C2, SNRPD3, PHF5A, CHD7, BCL7B, SMARCC2, SF3A1, H4C4, PWWP2B, WDR5, NR2F2, HDAC2, H4C14, CHERP, NQO1, SMARCC1, ADNP2, ZNF532, SMARCB1, MYOG, H4C16,
MBD3L1, H2BC8, ZNF687, SS18, SMNDC1, H4C2, SNRPG, H2BC17, H2BC12, SMARCD1, H3C6, H3C14, FAM124B, PWWP2A, IKZF1, H2BC14, H3C1, CDC73, SF3B3, H3C3, NR2C2, PBRM1, SSRP1, SMARCE1, TCF19,
H2AC7, PUF60, EP300, SS18L1, CHD5, ADNP, U2SURP, H2BC4, BCL7A, SF3B2, H3-3B, UBE2I, H3-3A, SNRPE, G6PC1, CDK2AP1

Exact source: R-HSA-9932444
